microRNA set: P04391 Oxytocin receptor mediated signaling pathway
Species: Mus musculus
Database: miEAA, miRWalk Pathways mature

microRNAs (24):
- mmu-let-7b-5p
- mmu-miR-124-3p
- mmu-miR-136-5p
- mmu-miR-143-3p
- mmu-miR-145a-5p
- mmu-miR-149-5p
- mmu-miR-15a-5p
- mmu-miR-17-5p
- mmu-miR-181a-5p
- mmu-miR-190a-5p
- mmu-miR-19b-3p
- mmu-miR-223-3p
- mmu-miR-24-3p
- mmu-miR-26a-5p
- mmu-miR-297a-5p
- mmu-miR-301b-3p
- mmu-miR-324-3p
- mmu-miR-340-5p
- mmu-miR-34b-5p
- mmu-miR-362-5p
- mmu-miR-425-5p
- mmu-miR-541-5p
- mmu-miR-7b-5p
- mmu-miR-9-5p
